Organism: Homo sapiens
Source: ChEA3 tissue library, lung
Content: genes co-expressed with the factor in samples of this tissue

Co-expressed genes (300):
DUSP1, ZFP36, PTGER4, JUNB, FOS, MYLIP, CSRNP1, CYTH1, TSC22D3, PPP1R15A, RORA, JUN, IRF1, ARID5A, ADGRE5, PNRC1, NR4A2, PELI1, SARAF, PIK3IP1, PNRC2, BTG1, DENND1C, CCDC69, CDC14A,
CLK1, JUND, STAT5A, MAP3K8, CORO7, SERTAD1, MYO1G, RASSF5, TSPYL2, PIGA, LCP1, ZFP36L2, CYTIP, TANK, HBP1, DUSP2, PER1, HECA, ARAP2, BTG3, RASSF1, UBE2D3, BMAL1, ATF3, PHF1,
DNAJB1, TNFRSF1B, PIM1, IL10RA, RALGDS, NFKBIZ, SESN1, PPP3CC, MGAT4A, IKZF1, BTG2, RHOH, DUSP8, KLF2, PRDM1, CD53, HERPUD2, LAPTM5, CYLD, KMT2E, SYTL3, FAS, HBEGF, TAP1, SPATA13,
ZC3H12A, LRRC8C, RSBN1, TMEM243, SMAP2, CRY1, ITGAL, RGCC, GPBP1, ARHGEF3, LRRFIP1, NFATC1, CELF2, PIK3R5, ZNF394, PRKCH, FOXO1, MPZL3, APBB1IP, RAB27A, ELF1, ZBTB43, ID2, FOSB, ARHGAP30,
UBC, CCSER2, DUSP10, NFATC2, ITGB2, PIK3R1, ITPKB, CCNH, PHF11, NXF1, CD69, RASGRP1, CSGALNACT2, NDEL1, PTPRC, CREBRF, PLK3, SELPLG, ARHGAP25, STK17A, ITSN2, CLUHP3, TERF2IP, IKZF5, GBP2,
SMAD7, MVB12B, HCLS1, GCH1, PDE4B, IL7R, ZNF331, DEF6, GPR183, EVI2A, FYN, TOMM20P2, INPP5D, SNRK, TNFSF8, B3GNT2, GNG2, NFIL3, OTUD1, NR4A1, GADD45B, BIRC3, CXCR4, KLHL28, ARHGAP45,
TNFAIP3, RHBDD2, ISG20, RASGEF1B, RNF149, SLA, BHLHE40, NFKBIA, GABARAPL1, CRY2, ACAP1, EGR2, P2RY10, RNF166, RAB8B, EZR, PTK2B, ITK, ELL, TAGAP, KCNA3, SLC25A25, CRTAM, TGFBR3, HLA-E,
TNFSF14, RSRP1, KBTBD2, NCOA7, TRAF1, STING1, PTPN22, DEDD2, PDE4A, RASAL3, CD96, BTN3A1, SLC71A1, CDC42SE2, PRKCQ, MAP4K1, FGD3, TRIB1, STK10, HLA-C, TXNIP, NFKB1, ICOS, FGFR1OP2, FEM1C,
SERPINB9, CREM, LY9, TLE4, IL2RG, RBL2, CD5, FNBP1, SAMSN1, MAP3K3, DOCK2, PBX4, ATXN7, PREX1, EVI2B, TIPARP, SH2D2A, LCP2, ARHGEF6, PLCL2, RLF, CYFIP2, WTAP, PNPLA8, RP11-693N9.2,
PARP8, RUNX3, SOCS1, PPP1R16B, ADRB2, ZNF831, RCSD1, PPTC7, LSP1, CLEC2B, TBX21, RPS6KA1, SRSF7, SNAI3, DRC2, SPOCK2, SLAMF1, MYO1F, ERN1, PIM3, SKAP1, PARVG, SLC2A3, LPXN, CXCL2,
JAML, DAZAP2, GLIPR2, ALOX5AP, ITM2A, RELB, CD28, STAT4, TBC1D10A, USP4, RGS1, ANKRD37, KLF4, ARHGAP9, RP11-75L1.2, MATK, SUSD6, ZNF10, ITGA4, RNF38, IL21R, HLA-B, CD3E, ZC3HAV1, CD83,
GAB3, GABPB1, EIF4E3, STIM2, GPR171, BCL6, SOCS3, CHST11, PRDM2, ADORA2A, NOD2, RIPK3, PSTPIP1, IL16, STX11, CASP1, SH2D3C, PTGER2, CD37, OTULINL, CD48, EOMES, SAT1, GFI1, TFEB

Transcription factor: KLF6 (KLF transcription factor 6)
